translesion synthesis
Bos taurus, Gene Ontology annotations

The replication of damaged DNA by synthesis across a lesion in the template strand; a specialized DNA polymerase or replication complex inserts a defined nucleotide across from the lesion which allows DNA synthesis to continue beyond the lesion. This process can be mutagenic depending on the damaged nucleotide and the inserted nucleotide.

Identifier: GO:0019985
Synonyms: bypass DNA synthesis
Parent terms: is a DNA damage tolerance; is a DNA synthesis involved in DNA replication
Child terms with annotated genes: error-prone translesion synthesis (7); error-free translesion synthesis (1)
Aspect: biological process
Evidence codes: IBA biological aspect of ancestor; IEA electronic annotation; ISS sequence or structural similarity

Genes annotated directly (6):
- FAAP20 (FA core complex associated protein 20): involved in, ISS
- PCLAF (PCNA clamp associated factor): involved in, IEA; ISS; IBA
- PCNA (proliferating cell nuclear antigen): involved in, ISS; IBA; IEA
- PRIMPOL (primase and DNA directed polymerase): involved in, ISS; IBA
- SPRTN (SprT-like N-terminal domain): involved in, ISS; IBA; IEA
- VCP (valosin containing protein): involved in, IEA; ISS

Genes annotated directly: involved in, IEA (9):
REV1 DTL POLN PARP10 REV3L MAD2L2 POLH ZBTB1 POLI

Further genes annotated to more specific terms (3):
- POLD1 (DNA polymerase delta 1, catalytic subunit)
- POLE2 (DNA polymerase epsilon 2, accessory subunit)
- POLQ (DNA polymerase theta)
